# WRAP53

Organism: Homo sapiens
Source: Harmonizome dataset Pathway Commons Protein-Protein Interactions
Set type: interacting protein
Association: protein-protein associations from low-throughput or high-throughput protein-protein interaction data
Measurement: association by data aggregation

WD repeat containing, antisense to TP53. This gene encodes an essential component of the telomerase holoenzyme complex, a ribonucleoprotein complex required for telomere synthesis. This protein is enriched in Cajal bodies, nuclear sites of RNP processing that are important for telomerase function. It interacts with dyskerin, TERT and TERC, other components of active telomerase, and with small Cajal body RNAs (scaRNAs), which are involved in modifying splicing RNAs. This mRNA also functions as a p53 antisense transcript, that regulates endogenous p53 mRNA levels and further induction of p53 protein by targeting the 5' untranslated region of p53 mRNA. Alternatively spliced transcript variants which differ only in the 5' UTR have been found for this gene. [provided by RefSeq, Mar 2011] (NCBI Entrez Gene Database, 55135)

Genes (60):
C1QBP, COIL, DDX20, DDX21, DHX15, DHX30, DHX9, DKC1, FBL, GAR1, GPATCH4, HNRNPA1, HNRNPF, HNRNPUL1, IPO5, KPNA1, KPNA2, KPNA6, KPNB1, LARP7, NAF1, NHP2, NOLC1, NOP10, NOP56,
NOP58, NUFIP1, PABPC1, PINX1, PRPF4, PTGES3, RBBP7, RPL17, RRP9, RSL1D1, RUVBL1, RUVBL2, SART3, SMN2, SNRPB, SNRPC, SNRPD1, SNRPD2, SNRPD3, SNRPE, SNRPN, SNU13, SSB, TARDBP, TERT,
TGS1, TNPO1, UBC, URB1, USP11, WAPL, WDR43, XPC, ZNHIT3, ZNHIT6

Link: http://www.ncbi.nlm.nih.gov/gene/55135
